Organism: Pseudomonas aeruginosa PAO1
Source: Gene Ontology annotations
Aspect: molecular function
Evidence codes: IBA biological aspect of ancestor

Genes annotated directly (1):
- fepC (ferric enterobactin transporter FepC): enables, IBA

GO term: ferric-enterobactin transmembrane transporter activity
Enables the transfer of ferric-enterobactin from one side of a membrane to the other.
Identifier: GO:0015620
Parent terms: is a siderophore-iron transmembrane transporter activity
